Organism: Sus scrofa
Source: Gene Ontology annotations
Aspect: molecular function
Evidence codes: IBA biological aspect of ancestor; IEA electronic annotation

Genes annotated directly (7):
- A0A287A5H8: enables, IBA
- DGAT1: enables, IEA; IBA
- DGAT2: enables, IEA; IBA
- LOC100624333: enables, IBA
- LOC110259135: enables, IEA; IBA
- MOGAT1: enables, IBA; IEA
- MOGAT2: enables, IBA

GO term: diacylglycerol O-acyltransferase activity
Catalysis of the reaction: acyl-CoA + 1,2-diacylglycerol = CoA + triacylglycerol.
Identifier: GO:0004144
Parent terms: is a acylglycerol O-acyltransferase activity
